# regulation of mitochondrial membrane permeability

Organism: Xenopus tropicalis
Source: Gene Ontology annotations
Aspect: biological process
Evidence codes: IBA biological aspect of ancestor

Any process that modulates the frequency, rate or extent of the passage or uptake of molecules by the mitochondrial membrane.

Genes annotated directly (2):
- slc25a5 (solute carrier family 25 member 5): involved in, IBA
- slc25a4 (solute carrier family 25 member 4): involved in, IBA

Further genes annotated to more specific terms (4):
LOC101735170 mpv17l rhot2 slc35f6

Identifier: GO:0046902
Synonyms: regulation of transport across mitochondrial membrane
Parent terms: is a regulation of membrane permeability
Child terms with annotated genes: positive regulation of mitochondrial membrane permeability (1); negative regulation of mitochondrial membrane permeability (2); regulation of mitochondrial outer membrane permeabilization involved in apoptotic signaling pathway (2); regulation of mitochondrial membrane permeability involved in apoptotic process (2)
